Relations of Homo sapiens DKK1 in MSigDB transcription factor motif sets, through Pathway Commons

DKK1 has its expression controlled by HNF1A; LEF1; MAZ; POU2F1; RUNX1; RUNX2; TCF4.